# MP:0008560 increased tumor necrosis factor secretion

Organism: Mus musculus
Source: Enrichr library MGI Mammalian Phenotype 2017
Set type: genes associated with a phenotype

Genes (80):
- Trafd1 (TRAF type zinc finger domain containing 1)
- Cd44 (CD44 antigen)
- Gnai2 (G protein subunit alpha i2)
- Pycard (PYD and CARD domain containing)
- Lgals3bp (lectin, galactoside-binding, soluble, 3 binding protein)
- Ifngr1 (interferon gamma receptor 1)
- Rabgef1 (RAB guanine nucleotide exchange factor (GEF) 1)
- Dusp4 (dual specificity phosphatase 4)
- Grn (granulin)
- Lgals3 (lectin, galactose binding, soluble 3)
- Pbk (PDZ binding kinase)
- Pomc (pro-opiomelanocortin-alpha)
- Sstr4 (somatostatin receptor 4)
- Hsf1 (heat shock factor 1)
- Pik3cg (phosphatidylinositol-4,5-bisphosphate 3-kinase catalytic subunit gamma)
- Stx11 (syntaxin 11)
- Ash1l (ASH1 like histone lysine methyltransferase)
- Bpifa1 (BPI fold containing family A, member 1)
- Hif1a (hypoxia inducible factor 1, alpha subunit)
- Dusp1 (dual specificity phosphatase 1)
- Tnip1 (TNFAIP3 interacting protein 1)
- Apoe (apolipoprotein E)
- Trpv1 (transient receptor potential cation channel, subfamily V, member 1)
- Tax1bp1 (Tax1 (human T cell leukemia virus type I) binding protein 1)
- B3gnt6 (UDP-GlcNAc:betaGal beta-1,3-N-acetylglucosaminyltransferase 6)
- Fos (Fos proto-oncogene, AP-1 transcription factor subunit)
- Timp3 (tissue inhibitor of metalloproteinase 3)
- TNFRSF10A
- Tnf (tumor necrosis factor)
- Mmp28 (matrix metallopeptidase 28 (epilysin))
- Arrb2 (arrestin, beta 2)
- Treml1 (triggering receptor expressed on myeloid cells-like 1)
- Sod1 (superoxide dismutase 1, soluble)
- Timd4 (T cell immunoglobulin and mucin domain containing 4)
- Timd2 (T cell immunoglobulin and mucin domain containing 2)
- Ifnb1 (interferon beta 1, fibroblast)
- Ccr4 (C-C motif chemokine receptor 4)
- Clec4n (C-type lectin domain family 4, member n)
- Dmd (dystrophin, muscular dystrophy)
- Ccr1 (C-C motif chemokine receptor 1)
- Ccr2 (C-C motif chemokine receptor 2)
- Dusp10 (dual specificity phosphatase 10)
- Klrc1 (killer cell lectin-like receptor subfamily C, member 1)
- Syk (spleen tyrosine kinase)
- Mertk (MER proto-oncogene tyrosine kinase)
- Adora2b (adenosine A2b receptor)
- Mgat5 (mannoside acetylglucosaminyltransferase 5)
- Uaca (uveal autoantigen with coiled-coil domains and ankyrin repeats)
- Cblb (Cbl proto-oncogene b)
- Stk17b (serine/threonine kinase 17b (apoptosis-inducing))
- Sod3 (superoxide dismutase 3, extracellular)
- Socs2 (suppressor of cytokine signaling 2)
- Tank (TRAF family member-associated Nf-kappa B activator)
- Ido1 (indoleamine 2,3-dioxygenase 1)
- Map4k1 (mitogen-activated protein kinase kinase kinase kinase 1)
- B3gnt2 (UDP-GlcNAc:betaGal beta-1,3-N-acetylglucosaminyltransferase 2)
- Stk38 (serine/threonine kinase 38)
- Mir146 (microRNA 146)
- B2m (beta-2 microglobulin)
- Adrb2 (adrenergic receptor, beta 2)
- Gfi1 (growth factor independent 1 transcription repressor)
- Ptgs2 (prostaglandin-endoperoxide synthase 2)
- Clec4d (C-type lectin domain family 4, member d)
- Clec12a (C-type lectin domain family 12, member a)
- Nlrc3 (NLR family, CARD domain containing 3)
- SERPINB1
- Tbk1 (TANK-binding kinase 1)
- Ptpn2 (protein tyrosine phosphatase, non-receptor type 2)
- Cd274 (CD274 antigen)
- Cd200r1 (CD200 receptor 1)
- Nfkb2 (nuclear factor of kappa light polypeptide gene enhancer in B cells 2, p49/p100)
- Sh3bp2 (SH3-domain binding protein 2)
- Aire (autoimmune regulator)
- Lpar2 (lysophosphatidic acid receptor 2)
- Muc2 (mucin 2)
- Ncoa3 (nuclear receptor coactivator 3)
- Nckap1l (NCK associated protein 1 like)
- Nfil3 (nuclear factor, interleukin 3, regulated)
- Il17b (interleukin 17B)
- Trim27 (tripartite motif-containing 27)
